positive regulation of protein localization to kinetochore
Canis lupus familiaris, Gene Ontology annotations

Any process that activates or increases the frequency, rate or extent of protein localization to kinetochore.

Identifier: GO:1905342
Synonyms: positive regulation of protein localisation to kinetochore; up regulation of protein localisation to kinetochore; up regulation of protein localization to kinetochore; up-regulation of protein localisation to kinetochore; up-regulation of protein localization to kinetochore; upregulation of protein localisation to kinetochore
Parent terms: is a positive regulation of protein localization; is a regulation of protein localization to kinetochore
Regulates: positively regulates protein localization to kinetochore
Aspect: biological process
Evidence codes: IEA electronic annotation

Genes annotated directly (2):
- CENPQ (centromere protein Q): involved in, IEA
- TRAPPC12 (trafficking protein particle complex subunit 12): involved in, IEA
